Organism: Homo sapiens
Source: miEAA, miRTarBase mature

microRNAs (25):
hsa-let-7a-5p, hsa-let-7c-5p, hsa-let-7e-5p, hsa-miR-1305, hsa-miR-130a-5p, hsa-miR-23a-3p, hsa-miR-23b-3p, hsa-miR-23c, hsa-miR-3173-3p, hsa-miR-335-3p, hsa-miR-33a-5p, hsa-miR-3613-3p, hsa-miR-4695-5p, hsa-miR-4717-3p, hsa-miR-5008-5p, hsa-miR-593-3p, hsa-miR-607, hsa-miR-615-3p, hsa-miR-654-3p, hsa-miR-6780a-3p, hsa-miR-6818-3p, hsa-miR-6851-3p, hsa-miR-6886-3p, hsa-miR-6891-5p, hsa-miR-6895-3p

microRNA set: BSDC1
